# PD217201

Organism: Homo sapiens
Source: Probes & Drugs

Targets (5):
- CA2 (carbonic anhydrase 2): biochemical pActivity 6.9
- EPHX2 (epoxide hydrolase 2): biochemical pActivity 6.55
- CA1 (carbonic anhydrase 1): biochemical pActivity 4.88
- NR1H4 (nuclear receptor subfamily 1 group H member 4): cellular pActivity 5.85
- CYNT: biochemical pActivity 7.21
